Organism: Mus musculus
Source: Alliance of Genome Resources disease annotations
Evidence codes: IEA electronic annotation

Associated genes (3):
- Timp1 (tissue inhibitor of metalloproteinase 1): marker via orthology, IEA based on TIMP1 (Hsa)
- Timp2 (tissue inhibitor of metalloproteinase 2): marker via orthology, IEA based on TIMP2 (Hsa)
- Timp3 (tissue inhibitor of metalloproteinase 3): marker via orthology, IEA based on TIMP3 (Hsa)

Disease: preretinal fibrosis
A membrane on the vitreal surface of the retina resulting from the proliferation of one or more of three retinal elements: (1) fibrous astrocytes; (2) fibrocytes; and (3) retinal pigment epithelial cells. Localized epiretinal membranes may occur at the posterior pole of the eye without clinical signs or may cause marked loss of vision as a result of covering, distorting, or detaching the fovea centralis. Epiretinal membranes may cause vascular leakage and secondary retinal edema. In younger individuals some membranes appear to be developmental in origin and occur in otherwise normal eyes. The majority occur in association with retinal holes, ocular concussions, retinal inflammation, or after ocular surgery. (Newell, Ophthalmology: Principles and Concepts, 7th ed, p291)
Identifier: DOID:2006
Synonyms: cellophane maculopathy; epiretinal membrane; ERM; macular puckering of retina; macular retinal puckering
Parent terms: is a degeneration of macula and posterior pole
